Set: Alveolar echinococcosis
Species: Homo sapiens
Database: Enrichr library Rare Diseases GeneRIF ARCHS4 Predictions
Set type: genes associated with a disease
Resource: https://www.ncbi.nlm.nih.gov/gene/about-generif

Genes (200):
ABCA7 ABTB1 ADAM8 ADGRE2 ADGRE5 ADGRG3 AKNA ALOX5 AOAH AP5B1 APBB1IP APOBR AQP9 ARAP1 ARHGAP25 ARHGAP27 ARHGAP30 ARHGAP4 ARHGAP45 ARHGAP9 ARHGEF1 ARRB2 ATG16L2 BTN3A1 C5AR1
CCDC88B CCR1 CD300LB CD53 CDC42SE1 CEACAM3 CFP CHST15 CLEC7A CORO1A COTL1 CSF2RB CSF3R CSK CTSS CXCR1 CXCR2 CYTH1 CYTH4 DOCK2 DOCK8 DOK3 DPEP2 EFHD2 EHBP1L1
ELF4 EVI2B FCGR3A FCGR3B FFAR2 FGD3 FGL2 FGR FMNL1 FPR1 FPR2 FRAT1 GBP2 GLT1D1 GMIP GNAI2 GPSM3 GRK2 GRK6 HCK HCLS1 HK3 HLA-A HLA-B HLA-C
HLA-E HRH2 ICAM3 IL10RA IL17RA IL6R IRF1 IRF9 ITGAX ITM2B JAML KLF13 LAPTM5 LCP1 LGALS9 LILRA1 LILRA2 LILRA6 LILRB2 LILRB3 LITAF LRP10 LRRC25 LSP1 LYN
MCL1 MGAT1 MMP25 MNDA MOB3A MPEG1 MX2 MXD1 MYD88 MYO1F MYO1G MYO9B NADK NBEAL2 NCF1 NCF1B NCF1C NCF2 NCF4 NCKAP1L NFAM1 NLRC4 NLRC5 NOD2 OSCAR
P2RY13 PARP10 PARVG PIK3CD PIK3R5 PILRA PLBD1 PLCB2 PLEKHO2 PPM1M PPP1R18 PRKCD PSTPIP1 PTAFR PTK2B PTPN6 R3HDM4 RAC2 RASGRP4 RASSF2 RASSF5 RGS14 RHOG RIN3 RIPOR2
RNF149 RPS6KA1 SASH3 SBNO2 SECTM1 SELPLG SH3BP1 SHKBP1 SIGLEC14 SIGLEC5 SIGLEC9 SIPA1 SIRPB1 SIRPB2 SLC12A9 SMAP2 SPI1 STAT6 STK40 STX11 STXBP2 SUN2 TAP1 TBXAS1 TCIRG1
TFEB TGFB1 THEMIS2 TLR1 TLR2 TLR6 TLR8 TMEM127 TNFRSF10C TNFRSF14 TNFRSF1B TRAPPC14 TREML2 TRIM25 TXNIP TYK2 TYMP UNC93B1 VASP VNN2 VSIR WAS WIPF1 XPO6 ZDHHC18
